# Itga11

Organism: Mus musculus
Source: miEAA, miRTarBase mature

microRNAs (7):
mmu-miR-466l-5p, mmu-miR-126a-3p, mmu-miR-466f, mmu-miR-466k, mmu-miR-1902, mmu-miR-466d-5p, mmu-miR-466i-5p
